Organism: Caenorhabditis elegans
Source: WormEnrichr library GO Biological Process GeneRIF Predicted zscore
Set type: genes predicted for the term from their co-expression with genes already linked to it

Genes (200):
ani-1, apc-1, apc-17, aspm-1, athp-1, athp-2, atl-1, atm-1, attf-3, B0511.12, bath-12, bath-19, bltp-2, brf-1, btf-1, C09D4.4, C14B1.7, C18H2.2, C27D9.1, C27F2.7, C28A5.1, C30G12.6, C32D5.10, C50F2.2, cbd-1,
chs-1, citk-2, clk-2, cye-1, D1044.6, dcaf-1, ddx-19, dgk-4, dgtr-1, dna-2, dock-11, dog-1, drp-1, duo-1, duo-3, egg-4, egg-6, ego-1, F25G6.9, F26F2.7, F26G1.1, F33E11.3, F45F2.10, F54D10.4, F54E12.2,
fcd-2, gex-3, gla-3, gldr-2, glp-1, gon-4, gsox-1, H04D03.2, H05L14.2, hcp-1, hcp-4, herd-1, heri-1, him-1, him-17, him-6, hira-1, hpo-40, hrde-1, hrpk-2, hsr-9, htp-3, icp-1, inpp-4B, ints-1,
ints-2, isw-1, K05C4.4, K06B9.4, K09D9.12, K11H3.4, K11H3.8, K12D12.5, klp-18, klp-19, let-711, lex-1, lin-36, lotr-1, lrg-1, M04F3.5, M116.5, mask-1, mcm-2, mel-28, memi-1, memi-2, met-2, mip-2, morc-1,
mre-11, mrp-4, mrp-7, msh-2, msh-5, msh-6, mut-7, nefr-1, nmy-2, nos-1, nos-3, npp-10, npp-12, npp-14, npp-15, npp-21, npp-3, npp-6, npp-7, npp-9, ntl-2.2, orc-1, par-3, par-4, pid-5,
plk-1, pold-1, pole-1, polq-1, ppm-1.D, pqn-59, psme-4, puf-10, R06C7.2, R10H10.7, R119.1, rad-54.L, rcor-1, rev-3, rga-3, rict-1, rme-2, rmh-1, rod-1, rpn-2, rrf-3, rsa-2, rtel-1, sas-1, scc-1,
scc-3, sel-5, sep-1, set-9, sin-3, sinh-1, smc-3, smc-4, smc-6, smgl-2, snpc-4, snrp-200, spd-5, spr-5, sqv-5, such-1, sumv-1, T07C4.3, T19B4.5, T23H2.3, T26A5.2, tbcd-1, tim-1, tra-2, trr-1,
ubr-5, unc-71, usp-48, wago-1, wago-4, wdr-5.3, wee-1.3, wrn-1, xpf-1, Y35H6.3, Y37H2A.18, Y41D4B.4, Y48G1BL.5, Y48G1C.8, Y53C10A.1, Y53F4B.9, Y56A3A.16, Y57A10A.1, Y57A10A.31, Y57A10A.4, ythc-2, zim-3, ZK688.5, ztf-20, zyg-9

Gene set: ncRNA processing (GO:0034470)
